microRNA set: negative regulation of bone trabecula formation (GO:1900155)
Species: Mus musculus
Database: miEAA, GO Annotations indirect mature

microRNAs (17):
mmu-miR-466l-5p, mmu-miR-466k, mmu-miR-1187, mmu-miR-129-5p, mmu-miR-466e-5p, mmu-miR-466a-5p, mmu-miR-511-3p, mmu-miR-675-3p, mmu-miR-298-5p, mmu-miR-297c-5p, mmu-miR-1198-5p, mmu-miR-297a-5p, mmu-miR-466p-5p, mmu-miR-466i-5p, mmu-miR-466d-5p, mmu-miR-297b-5p, mmu-miR-377-3p
